Organism: Homo sapiens
Source: Enrichr library Azimuth 2023
Set type: marker genes of a cell type
Resource: https://azimuth.hubmapconsortium.org/

Genes (9):
IGFBP5 CCL2 MFAP4 FBLN1 COL1A2 PTGDS ACTA2 ELN IGFBP7

Gene list: Liver-L2-Portal Fibroblast
